# STKLD1 (serine/threonine kinase like domain containing 1)

Organism: Homo sapiens
Source: KEA3, STRING library
Content: functional partners from STRING

Associated proteins (90):
- CDK3 (cyclin dependent kinase 3)
- STMN4 (stathmin 4)
- ACSM3 (acyl-CoA synthetase medium chain family member 3)
- RAB39B (RAB39B, member RAS oncogene family)
- PLK4 (polo like kinase 4)
- PDK2 (pyruvate dehydrogenase kinase 2)
- RCBTB1 (RCC1 and BTB domain containing protein 1)
- RPGR (retinitis pigmentosa GTPase regulator)
- NEK1 (NIMA related kinase 1)
- PAN2 (poly(A) specific ribonuclease subunit PAN2)
- TEN1-CDK3 (TEN1-CDK3 readthrough (NMD candidate))
- ITPKB (inositol-trisphosphate 3-kinase B)
- EDEM2 (ER degradation enhancing alpha-mannosidase like protein 2)
- MAP3K1 (mitogen-activated protein kinase kinase kinase 1)
- NEK6 (NIMA related kinase 6)
- MAPK13 (mitogen-activated protein kinase 13)
- PKN3 (protein kinase N3)
- MAPK12 (mitogen-activated protein kinase 12)
- RCC1L (RCC1 like)
- TNK1 (tyrosine kinase non receptor 1)
- TNK2 (tyrosine kinase non receptor 2)
- CALM1 (calmodulin 1)
- ERI2 (ERI1 exoribonuclease family member 2)
- HERC2 (HECT and RLD domain containing E3 ubiquitin protein ligase 2)
- MAPK7 (mitogen-activated protein kinase 7)
- MAP2K1 (mitogen-activated protein kinase kinase 1)
- PSMC3 (proteasome 26S subunit, ATPase 3)
- RSPH14 (radial spoke head 14 homolog)
- RCCD1 (RCC1 domain containing 1)
- PSRC1 (proline and serine rich coiled-coil 1)
- PANK4 (pantothenate kinase 4 (inactive))
- BICD2 (BICD cargo adaptor 2)
- MAPK1 (mitogen-activated protein kinase 1)
- MAP2K2 (mitogen-activated protein kinase kinase 2)
- RARS1 (arginyl-tRNA synthetase 1)
- IMPDH2 (inosine monophosphate dehydrogenase 2)
- NCBP1 (nuclear cap binding protein subunit 1)
- MLKL (mixed lineage kinase domain like pseudokinase)
- ITPKC (inositol-trisphosphate 3-kinase C)
- ZZEF1 (zinc finger ZZ-type and EF-hand domain containing 1)
- CELSR2 (cadherin EGF LAG seven-pass G-type receptor 2)
- PSMD12 (proteasome 26S subunit, non-ATPase 12)
- IBTK (inhibitor of Bruton tyrosine kinase)
- ALS2 (alsin Rho guanine nucleotide exchange factor ALS2)
- ODAD2 (outer dynein arm docking complex subunit 2)
- NEK11 (NIMA related kinase 11)
- MAPK3 (mitogen-activated protein kinase 3)
- NEK9 (NIMA related kinase 9)
- MAPK14 (mitogen-activated protein kinase 14)
- MAP2K5 (mitogen-activated protein kinase kinase 5)
- EPHA6 (EPH receptor A6)
- A1BG-AS1 (A1BG antisense RNA 1)
- SGK3 (serum/glucocorticoid regulated kinase family member 3)
- ULK4 (unc-51 like kinase 4)
- DYRK3 (dual specificity tyrosine phosphorylation regulated kinase 3)
- MAPK6 (mitogen-activated protein kinase 6)
- MYBPHL (myosin binding protein H like)
- RCC1 (regulator of chromosome condensation 1)
- SORT1 (sortilin 1)
- MAPK15 (mitogen-activated protein kinase 15)
- STMN3 (stathmin 3)
- LUC7L2 (LUC7 like 2, pre-mRNA splicing factor)
- EXOSC10 (exosome component 10)
- PBK (PDZ binding kinase)
- SURF4 (surfeit 4)
- EEA1 (early endosome antigen 1)
- DDX6 (DEAD-box helicase 6)
- CEP126 (centrosomal protein 126)
- MAPK11 (mitogen-activated protein kinase 11)
- SERGEF (secretion regulating guanine nucleotide exchange factor)
- CDK13 (cyclin dependent kinase 13)
- TRIM46 (tripartite motif containing 46)
- TPK1 (thiamin pyrophosphokinase 1)
- RCBTB2 (RCC1 and BTB domain containing protein 2)
- ADK (adenosine kinase)
- NEK8 (NIMA related kinase 8)
- STK38L (serine/threonine kinase 38 like)
- RCC2 (regulator of chromosome condensation 2)
- ARMC3 (armadillo repeat containing 3)
- NEK3 (NIMA related kinase 3)
- LIG1 (DNA ligase 1)
- HERC1 (HECT and RLD domain containing E3 ubiquitin protein ligase family member 1)
- STK38 (serine/threonine kinase 38)
- CALM2 (calmodulin 2)
- HECTD4 (HECT domain E3 ubiquitin protein ligase 4)
- NPTXR (neuronal pentraxin receptor)
- STMN1 (stathmin 1)
- MAPK4 (mitogen-activated protein kinase 4)
- PRKAG3 (protein kinase AMP-activated non-catalytic subunit gamma 3)
- NEK7 (NIMA related kinase 7)
